Gene set: NUMA1
Species: Homo sapiens
Database: Harmonizome dataset Pathway Commons Protein-Protein Interactions
Description: nuclear mitotic apparatus protein 1. This gene encodes a large protein that forms a structural component of the nuclear matrix. The encoded protein interacts with microtubules and plays a role in the formation and organization of the mitotic spindle during cell division. Chromosomal translocation of this gene with the RARA (retinoic acid receptor, alpha) gene on chromosome 17 have been detected in patients with acute promyelocytic leukemia. Alternative splicing results in multiple transcript variants. [provided by RefSeq, Nov 2013] (NCBI Entrez Gene Database, 4926)
Link: http://www.ncbi.nlm.nih.gov/gene/4926
Set type: interacting protein
Association: protein-protein associations from low-throughput or high-throughput protein-protein interaction data
Measurement: association by data aggregation

Genes (1059):
LGALS3BP, GPI, RPN1, ASAH1, KRT6A, MYH14, TUBA1A, JUP, NSDHL, RAB13, MED19, RBMX, EIF2B2, MED27, MED21, NIF3L1, FERMT2, PLCB3, AIMP1, PSMC4, CLTC, MED24, NOA1, TNK2, MED11,
TMED9, CDC14B, PPL, PRMT5, CTSD, SF3B1, CLASP1, HSPH1, SRRM2, TBKBP1, KPNA2, ACTB, SAFB, RBSN, PSMA4, INTS3, RACK1, CTTN, ATP5F1A, VCP, CCNB1, RAP2C, CCDC57, CAMKK2, TKT,
ADGRF5, MLEC, PRDX3, LRRK2, CAPZB, FBL, PIP4K2C, CDK19, PRKAR2A, RPS3A, BZW1, HNRNPA1, DDX3Y, CS, PARP1, DVL3, RPL36AL, NAT10, HDAC6, POF1B, CCNC, H1-4, RPL28, HEBP2, DDX52,
PRXL2A, TCERG1, MED31, DNAH2, PSMD11, UBE2L3, DLST, RPLP0, ACTN1, COPG1, MED10, ANP32A, HMGB1, RPL12, IPO4, IQGAP1, PUF60, PML, YWHAB, CSNK2B, MED30, TRIM25, RPS26, DSC1, FIS1,
AURKB, SF3A1, MYO6, COPB2, IDH2, RPL30, HNRNPAB, MARK3, EEF2, STK3, U2SURP, TCF7L2, DDX3X, PSMA2, RPL35A, BAG2, FTSJ3, HDHD5, DLAT, EEF1A2, HSP90AB1, TANK, HNRNPK, TTN, DSG1,
KRI1, UTP3, MED6, SMARCA1, SF3B2, AP2A1, FBXO22, BMP2K, NME1, CCT4, CDC5L, MYL6B, CAT, MARK4, CPT1A, RAB1A, TRRAP, MYH9, CDK5, YWHAH, CHLSN, KRT6B, RPS25, SYK, COPA,
PPP2R2D, SH3GL3, ATAD3A, KRT18, PIM1, ECT2, IARS2, ATP1A1, KRT13, TUBB4B, DDX41, ELAVL1, ALDOC, DDX21, RBFA, NANS, ZNF300, GPRC5A, PCLAF, DTD1, HDAC1, DNAJB11, RPS11, GEMIN5, TPM3,
INPP4B, SERPINB4, MOGS, ACTR1A, RPA1, ZC3H18, NPLOC4, DHX33, ACO2, EED, BCLAF1, DST, NOP58, RPS15A, MED22, SEC61B, MARS1, SIRT7, MDN1, HSPA1L, HNRNPUL1, HNRNPL, ARHGAP1, STAG2, RANBP1,
EGFR, HNRNPDL, MED9, RBM14, NUP205, PHGDH, NHERF1, EXOSC10, SRP9, ALB, RPL13A, PPP1R3A, HSPA12A, EIF3E, AIFM1, PSMC3, EIF4G3, THRAP3, GNB1, PSMD3, SMPD4, CUL3, SUN2, GNL2, NPEPPS,
PPID, PSMA7, FKBP1A, PRKAB2, RPL27A, IGF2BP2, NOC2L, APOB, MAP3K11, FAM120A, ALDH3A2, CDC37, RPS6KA6, PSMC2, SETD1A, TOP2B, EPB41L2, KLB, KRT19, GPN3, GNAI2, DNM1L, TMPO, SERBP1, HEBP1,
HNRNPA0, POLR2J, PUS1, ANAPC2, TMEM33, KRT4, SLC27A4, PSMD4, HSPA6, MSH2, PSMD12, DYNC1H1, PPP1CA, SMN2, IKBKE, RPS28, YBX3, RPAP2, PRPF6, XRN2, SNRNP200, UGDH, GAPDH, KRT2, RPL29,
H1-2, SPTBN1, LGALS7B, CASKIN1, EPB41L1, RHOT1, RPS15, SCML1, TMX1, GRB7, CMSS1, MED13, SIK3, KRT8, WDR18, MED23, TOPAZ1, PFN1, DHCR7, KYNU, CASP6, RTCB, HNRNPU, KDM1A, PRKCSH,
HNRNPA1L2, HSPA4, TUBB1, IGF2BP3, NONO, CLTCL1, GOLGB1, NUP153, DDOST, RNF2, RPA3, SYNE1, CLIC1, TIMM44, SMARCAD1, DDX17, LYAR, LTV1, MED1, MED29, GLYR1, ZCCHC10, SNRPA1, ACLY, TRIM23,
XRCC6, AP3M1, VPS13D, DNMT1, RBBP4, SCD, MED16, FLNA, AGPAT5, DCPH1, CKAP4, ARF1, RPL23, S100A8, POLR2L, RPL36, CLNS1A, AP2B1, UBC, RPS5, AP3D1, ENOX2, TARDBP, DCD, RPS24,
RPS21, RPL13, DPY30, RSL1D1, RPL36A, ITGB1, AURKA, POLR2E, ENY2, NUAK1, RPL19, ABCD3, HSP90AA1, EPB41L5, ZNF33B, XPO5, AARS1, RHOT2, TPR, ALPI, DDX27, DDX5, GOLGA2, SMARCA4, DNAJC10,
CDC23, HNRNPA3, IARS1, WDR26, GRWD1, NCSTN, PHB1, CAMK2D, POLR1A, RPS3, RPL8, TUBB, DYNLL1, DDB1, RPS12, AHNAK, ACTC1, EEF1A1, NSUN2, RPL7A, MYG1, MAPK8, LARP4B, LMNA, YBX1,
PLEC, G3BP2, ATIC, EIF3B, CTNNB1, RPS27L, FLII, PRPF19, PPIA, PKLR, PGK1, MED25, GTPBP2, RPA2, TXN, BRI3BP, UBA52, CALR, PSMB4, SLC25A5, TUBA3C, RPL14, MYH10, LYZ, MED14,
ERG, BANF1, PTK2B, KHDRBS1, KRT1, H1-10, TRAP1, POLR2C, PRP4K, DECR1, THOC2, MKI67, GEMIN4, TUBB3, TMLHE, SRPK1, EIF3A, SRSF3, CAD, RPS4X, NOTCH3, HLTF, TCOF1, KRT77, UPF1,
RPS13, POLR2H, PIP4K2B, CAMK1D, RUVBL1, WDR36, EIF4A1, GSK3B, SURF4, PSMA6, EZR, CTNNA1, DHX15, PKN2, NDUFS1, APEX1, GTPBP4, PSMD6, ACTR3, PRDX6, RAD17, ZC3H11A, GYS1, POLR2I, EPRS1,
SPR, SAP18, HDAC5, KRT78, ESR1, BMI1, TERF1, AGRN, MAPKAPK2, PSMA5, MRE11, RPS6KA3, RPS6, RPSA, MATR3, NOL8, CCT2, DACT1, DDX18, PELP1, DBN1, MYO1B, HCFC1, MDC1, SNRPE,
ARG1, POLR2D, RUVBL2, ITGB4, S100A7, MED12, PSIP1, CENPF, POLR1C, THEM6, MED15, ACACA, NOP56, RPL4, ZBED4, TGM3, SFMBT1, CDK1, ZBTB9, KRT14, ARSB, EIF3M, HYOU1, HNRNPM, EIF2B4,
ANAPC1, ALYREF, YBEY, ZNFX1, PSMB2, ACIN1, RPS2, PSMC1, CWC27, WDR77, RNPS1, ABAT, CEP135, SEC23A, HSPA9, HNRNPR, SSB, PRKAB1, PSAT1, HRNR, ESYT1, PRDX1, MED17, PSMC5, NOLC1,
SUZ12, NCOA6, PPIG, MED28, RPL7, STAG1, AIMP2, CAVIN1, DFFA, PIGK, TPM1, YTHDF2, PRKAG1, EIF3F, DNAJA1, TP53BP1, MRPS9, SEC22B, PMM1, POLR2G, RPL24, OXSR1, ACAA1, PGM2, LARP4,
WDR1, RPL3, TBL2, NCAPG, HSPA1B, NOP2, SNRPB, HUWE1, CCT7, UBR5, POLR2A, NUCLEOLIN, OTUB1, NIP7, RPS10, DDX20, PRKAA1, DHX29, RDX, NCOR2, PDIA3, CEBPZ, FER, ACTL6A, MAP1B,
PFKL, STK4, EWSR1, ALDOA, ACADS, DHX30, EEA1, RRP1B, TRIM28, CHD4, EFTUD2, SMC2, DVL2, GTF3C4, PRPF8, SFPQ, POLR2B, PSMC6, LBR, TRIP12, SACK1H, EIF3H, SCML2, SHMT2, IDH1,
SYNCRIP, GPAM, NAF1, BRWD1, NSD2, TAF2, C1orf35, CDK6, LARS1, ZNF512B, PRKAG2, DAGLB, MED4, RPS6KA1, EEF1G, RPL6, SIK2, EIF3G, ZRANB2, BCAP31, DDX39B, ELL2, YWHAQ, OPA1, KARS1,
ASNS, ACTR2, ATP5F1B, GPATCH8, GOT1, CADM1, CWC22, CCT3, SMURF1, TNIK, AP3B1, MAPK14, IDS, RPL18A, RPS27, SMC3, CSE1L, EIF3D, RPL10A, EPB41L3, GANAB, L3MBTL3, HNRNPF, UBAP2L, EIF3C,
SNRNP40, PRPF4, ETFA, SRSF1, TMED10, EIF4G1, GSN, SLC3A2, POLG, TMED2, RANBP2, RBBP7, MED8, KRT80, CDC73, ENO1, MARK2, ESF1, CBX6, STRAP, CCNT1, MET, BRAP, NQO2, SRPK2,
NME2, KRT9, SLC25A4, RPL31, HNRNPD, RPS23, MTREX, SRSF6, UBB, FMR1, SLC2A1, TPI1, YWHAG, ANXA1, LAS1L, ABCF1, PCK2, RIF1, CHAF1A, MED13L, GTF2I, PYGB, H1-1, AHDC1, RPL5,
U2AF2, UTRN, CBX3, DHX9, GPSM2, SGPL1, SNRPD1, SUMO1, TUBA4A, GNAI1, H2BC3, KRT15, G3BP1, MCM5, SSBP1, LDHA, PRKCA, GSK3A, STAU1, MED7, PSMB5, ALKBH7, SF3B3, POLR2F, ELP4,
ACTG1, RPS6KA4, PFKP, PABPC1, LARP1, SRP14, ANAPC5, MYBBP1A, NOC4L, ATP9A, SARS1, KRT10, MARK1, LIMA1, RPL23A, DDX31, DDX54, MOV10, PSMD1, RPS16, QARS, HADHA, MSH6, HSPB1, AAK1,
MDH1, ULK2, RPL10, DYNC1LI1, RTL9, SQSTM1, ERCC6L2, CEP350, TERF2IP, SCOC, RAD21, MTHFD1, HNRNPH1, ANP32B, RAD50, LUC7L3, COL8A1, CDK2, PDIA4, KRT5, GCN1, YWHAE, TCP1, TFRC, PSMB1,
HSPA5, DICER1, RRP12, SHOC2, HSD17B4, RBBP6, PSMD13, GARS1, SUB1, PRMT1, EIF3L, RANGAP1, FLNB, HTATSF1, SRSF5, NUP93, RANBP9, RPS8, TUBA1B, SPTAN1, PTBP1, PDPK1, SMC1A, RPL15, PKM,
CAMK2G, DEK, DKC1, IMPA1, AKAP8, TOP1, INTS5, HDAC2, TBK1, PABPC4, LRPPRC, ILF3, SLC25A10, PRKAA2, KNL1, S100A9, CNDP2, ZNF33A, RING1, RPAP1, FLG2, TUBA1C, SAFB2, ZNF326, RPS20,
KRT73, MED18, PHC2, TNXB, YWHAZ, HSPA8, CAPRIN1, AFF4, PRKCD, TERF2, RPL18, EIF3I, SEC61A1, SF3B4, PKN1, IGF2BP1, PNN, GNL3, STK10, KAT2A, LACTB, PRKDC, LAMB2, KRT7, BPTF,
PRDX2, HNRNPUL2, AFG3L2, RRBP1, MTDH, SLC25A6, TFG, RPS7, P4HB, SFN, HELLS, SMC4, EZH2, DYNC1LI2, GPD2, EMD, NACA, NUP98, PGAP1, CHMP2A, EMILIN1, HNRNPC, NUP62, CDK3, LUZP2,
KTN1, FASN, SRRM1, COPB1, ZNF281, H3-4, INTS6, SRSF2, MLLT3, H2AX, WRN, LMNB1, PDHB, RPS18, DOCK8, MYO1C, INTS1, ZMYM4, ATP2A2, TNK1, NPM1, MELK, TNKS2, KIF20B, GNB4,
CSNK2A1, TNPO2, SIN3A, TOP2A, CCDC9, EEF1D, RBM39, NAP1L4, PLA2G12A, SERPINB12, CDK8, AP2M1, RB1, UBA1, XRCC5, PIP4K2A, RPL21, PGAM5, MDH2, IMMT, KPNB1, ZNF148, RAB7A, RPLP1, HACD3,
CASP3, MVP, DARS1, GNB2, SNRPB2, ECPAS, DCAF1, YEATS4, RAN, H2AC4, POP1, DVL1, RARS1, UBE2O, RPN2, UBTF, ARPC4, NCCRP1, PRKACA, RPL17, KRT17, SUPT16H, FUS, SLC16A3, XPO1,
MED20, RPL27, CSNK2A2, NAP1L1, HADHB, RPS9, CAND1, ACOT8, PCBP1, ULK3, DDX50, TNKS, DCAF12L2, ACOX1, ILF2, HSPE1, SP1, CFL1, PCLO, AHCTF1, HNRNPA2B1, RAB10, HSP90B1, PDS5A, CCT6A,
MIDEAS, TUBB2A, UNC45A, AZI2, HSPD1, RAE1, MYL6, EPPK1, SNRPD2, RPS14, TECR, RPL37A, MED26, STT3A, DDR1, TNPO1, RBM28, SNRPD3, CALCOCO2, CHD9, EPB41, VANGL1, EP400, SRSF7, ACAD9,
LGR4, TF, KANK1, GAK, IPO7, ACTN4, RPL11, GID8, TAGLN2, DSP, G6PD, H4C6, ARFGEF2, E2F3, SLC25A3, NUP50, DNM2, KRT16, SUMO2, DNALI1, RPL22, AP3S1, RPS19, DYNC1I2, STK33,
VCL, RPS29, RFC1, COPE, SCYL2, VPS45, DNAJC13, ANXA2, PSMD2
